Organism: Homo sapiens
Source: Enrichr library Azimuth 2023
Set type: marker genes of a cell type
Resource: https://azimuth.hubmapconsortium.org/

Genes (9):
- CSF1R (colony stimulating factor 1 receptor)
- FYB1 (FYN binding protein 1)
- TBXAS1 (thromboxane A synthase 1)
- APBB1IP (amyloid beta precursor protein binding family B member 1 interacting protein)
- P2RY12 (purinergic receptor P2Y12)
- BLNK (B cell linker)
- PTPRC (protein tyrosine phosphatase receptor type C)
- SLCO2B1 (solute carrier organic anion transporter family member 2B1)
- CX3CR1 (C-X3-C motif chemokine receptor 1)

Set: Motor Cortex-cross-species Cluster-Microglia / Perivascular Macrophage
